DHX36
Homo sapiens, miEAA, NPInter mature

microRNAs (24):
hsa-miR-124-3p, hsa-miR-1272, hsa-miR-139-3p, hsa-miR-142-3p, hsa-miR-199a-5p, hsa-miR-199b-5p, hsa-miR-208a-3p, hsa-miR-208b-3p, hsa-miR-223-3p, hsa-miR-224-5p, hsa-miR-300, hsa-miR-3119, hsa-miR-3129-5p, hsa-miR-3185, hsa-miR-320a-3p, hsa-miR-320b, hsa-miR-320c, hsa-miR-320d, hsa-miR-374c-5p, hsa-miR-381-3p, hsa-miR-499a-3p, hsa-miR-5590-3p, hsa-miR-6884-5p, hsa-miR-892b
